hereditary spastic paraplegia 78
Rattus norvegicus, Rat Genome Database disease ontology annotations

A hereditary spastic paraplegia characterized predominantly by spasticity and muscle weakness of the lower limbs that has material basis in homozygous or compound heterozygous mutation in the ATP13A2 gene on chromosome 1p36.13.

Identifier: DOID:0112348
Synonyms: AUTOSOMAL RECESSIVE SPASTIC PARAPLEGIA TYPE 78; spastic paraplegia 78 autosomal recessive; SPG78
Parent terms: is a autosomal recessive disease; is a hereditary spastic paraplegia
Evidence codes: ISO sequence orthology

Genes annotated directly (1):
- Atp13a2 (ATPase cation transporting 13A2): ISO from OMIM; ISO from ClinVar PMID:16199547
